Transcription factor: NR1H3 (nuclear receptor subfamily 1 group H member 3)
Species: Homo sapiens
Database: TransmiR v3, literature

Activated microRNAs (3):
- hsa-let-7a-2: HepG2, ChIP; PMID 32557804
- hsa-mir-130a: PMID 26669941
- hsa-mir-34a: HepG2, ChIP; PMID 32557804

Repressed microRNAs (1):
- hsa-mir-206: feedback loop; PMID 24603323

Regulated microRNAs, direction not stated (1):
- hsa-mir-29b: PMID 28527797
